# arachidonate-CoA ligase activity (GO:0047676)

Organism: Rattus norvegicus
Source: miEAA, GO Annotations indirect mature

microRNAs (1):
- rno-miR-34a-5p
